Disease: Contracture
Species: Homo sapiens
Database: DisGeNET, curated associations
UMLS: C0009917
Class: Anatomical Abnormality

Associated genes (5):
- ADAMTSL2 (ADAMTS like 2): score 0.30; CTD; 1 papers
- PQBP1 (polyglutamine binding protein 1): score 0.30; GENOMICS_ENGLAND; 1 papers
- PRG4 (proteoglycan 4): score 0.30; CTD; 1 papers
- ASCC1 (activating signal cointegrator 1 complex subunit 1): score 0.30; GENOMICS_ENGLAND; 1 papers
- ANTXR2 (ANTXR cell adhesion molecule 2): score 0.30; CTD; 2 papers
